N-terminal protein acetyltransferase complex (GO:0031414)
Caenorhabditis elegans, WormEnrichr library Coexpression Predicted GO Cellular Component 2018

Set type: genes predicted for the term from their co-expression with genes already linked to it

Genes (160):
aars-1 abcf-3 acl-11 acly-2 arp-1 atad-3 B0035.15 bckd-1B C30F12.2 cct-2 cct-6 cct-7 cct-8 cdc-48.1 cdc-48.2 cgh-1 clh-5 clk-2 copa-1 copd-1 copg-1 coq-5 coq-8 cox-15 cri-3
csr-1 cyn-1 daf-41 dap-3 dars-1 dcaf-1 ddl-3 dgtr-1 dhod-1 dis-3 disl-2 dpf-4 dro-1 drr-2 ech-5 eif-3.H erfa-1 F25G6.9 F30F8.9 F44E7.4 F46B6.6 F54D5.7 fars-1 fbf-2 fce-1
fitm-2 gars-1 gmps-1 golg-5 gtbp-1 haf-6 him-3 hmgr-1 hsp-1 hsp-6 hsp-60 hut-1 iars-2 ima-2 ivd-1 K04C2.2 K05C4.5 kat-1 lars-2 let-716 letm-1 mars-1 mppa-1 mppb-1 mrpl-11
mrpl-16 mrpl-19 mrpl-2 mrpl-21 mrpl-28 mrpl-45 mrpl-46 mrpl-51 mrps-15 mrps-17 mrps-18B mrps-22 mrps-31 mrps-35 mrps-9 mtrf-1L mtss-1 mut-14 mut-7 natb-1 nmrk-1 nol-16 npl-4.2 npp-9 nsun-1
nsun-5 oxa-1 pas-4 pas-7 pbs-6 pgl-2 phb-2 plk-2 pph-5 prde-1 prmt-5 psme-3 puf-8 R119.3 rad-54.L rbm-28 rpc-25 rpl-11.1 rpl-21 rpl-32 rpl-6 rpn-1 rpn-5 rpoa-2 rps-18
rpsa-1 rpt-6 rrf-3 rtel-1 sart-3 sdha-2 smc-6 sod-2 spg-7 sqv-4 T05H10.1 taco-1 tin-44 trm-1 tsn-1 tufm-1 tufm-2 uba-1 vars-1 vha-7 vig-1 vps-35 W06E11.1 wago-1 wrn-1
xpa-1 xpo-3 Y37E3.17 Y45F10D.7 Y48B6A.13 Y48G10A.1 Y53C12B.1 Y53G8AR.8 Y54E10A.11 zim-3
